raji
Homo sapiens, Harmonizome dataset GeneRIF Biological Term Annotations

Set type: biological term
Association: gene-biological term associations from literature-supported statements describing functions of genes
Measurement: association by literature curation

Genes (22):
- APEX1 (apurinic/apyrimidinic endodeoxyribonuclease 1)
- BCL2L1 (BCL2 like 1)
- CASP3 (caspase 3)
- CAT (catalase)
- CD209 (CD209 molecule)
- CD9 (CD9 molecule)
- CIITA (class II major histocompatibility complex transactivator)
- DIABLO (diablo IAP-binding mitochondrial protein)
- DIDO1 (death inducer-obliterator 1)
- FUT4 (fucosyltransferase 4)
- HSD17B1 (hydroxysteroid 17-beta dehydrogenase 1)
- IDE (insulin degrading enzyme)
- MAPK8 (mitogen-activated protein kinase 8)
- MCL1 (MCL1 apoptosis regulator, BCL2 family member)
- MRPL37 (mitochondrial ribosomal protein L37)
- NQO1 (NAD(P)H quinone dehydrogenase 1)
- SLC16A1 (solute carrier family 16 member 1)
- SLC30A5 (solute carrier family 30 member 5)
- SLC30A6 (solute carrier family 30 member 6)
- SLC30A7 (solute carrier family 30 member 7)
- ST14 (ST14 transmembrane serine protease matriptase)
- TP53 (tumor protein p53)
